Organism: Mus musculus
Source: Gene Ontology annotations
Aspect: molecular function
Evidence codes: IBA biological aspect of ancestor; IDA direct assay; IEA electronic annotation; IGI genetic interaction; IMP mutant phenotype; ISO sequence orthology; ISS sequence or structural similarity; NAS non-traceable author statement

Genes annotated directly (5):
- Pfkfb1 (6-phosphofructo-2-kinase/fructose-2,6-biphosphatase 1): enables, IGI with Prkaca (part of negative regulation of glycolytic process; has input beta-D-fructofuranose 2,6-bisphosphate(4-); directly negatively regulates 6-phosphofructokinase activity) PMID:16155866; IEA; ISS; IBA; 2 more
- Pfkfb2 (6-phosphofructo-2-kinase/fructose-2,6-biphosphatase 2): enables, IDA PMID:18039179; IEA; ISS; IBA; 1 more
- Pfkfb3 (6-phosphofructo-2-kinase/fructose-2,6-biphosphatase 3): enables, IEA
- Pfkfb4 (6-phosphofructo-2-kinase/fructose-2,6-biphosphatase 4): enables, IEA; IBA; ISO
- Tigar (Trp53 induced glycolysis regulatory phosphatase): enables, IMP (occurs in cardiac muscle cell) PMID:20935145; IEA; ISS; IBA; 1 more

Complexes and other annotated entities (2):
- 6-phosphofructo-2-kinase/fructose-2,6-biphosphatase 4 complex: enables, ISS
- 6-phosphofructo-2-kinase/fructose-2,6-biphosphatase 2 complex: enables, NAS PMID:15581487

GO term: fructose-2,6-bisphosphate 2-phosphatase activity
Catalysis of the reaction: D-fructose 2,6-bisphosphate + H2O = D-fructose-6-phosphate + phosphate.
Identifier: GO:0004331
Parent terms: is a sugar-phosphatase activity
